# Central corneal thickness

Organism: Homo sapiens
Source: DisGeNET, all sources
Class: Clinical Attribute

Score 0.1 to 0.3 (35):
ARVCF, RUNX2, COL4A3, COL5A1, COL6A2, COL8A2, COL12A1, LPAR1, FBN1, LOXL2, LTBP1, SMAD3, TGFB2, TJP1, WNT7B, ADAMTS2, CWC27, ADAMTS8, ADAMTS6, CHSY1, NT5DC3, TMEM248, FNDC3B, LRRK1, WNT10A,
GLT8D2, ARID5B, STON2, NDUFAF6, GLIS3, ADAMTS7P4, MFF-DT, LINC00886, SPRY4-AS1, LINC02542

UMLS: C1720164
